Relations of Homo sapiens AZIN1 in MSigDB transcription factor motif sets, through Pathway Commons

AZIN1 has its expression controlled by CBFA2T2; CBFA2T3; E4F1; FOXN1; FOXO4; GATA1; IL10; JUN; MAZ; MEIS1; PAX4; PITX2; RELA; REPIN1; RUNX1; RUNX2; SP1; STAT3; TCF3; TFAP4; TGIF1.